Gene list: CDC5L
Species: Homo sapiens
Database: Enrichr library huMAP
Set type: proteins that physically interact with the named protein or belong to its complex
Resource: http://proteincomplexes.org/

Genes (33):
CCDC12 CDK12 CDC73 XAB2 EIF2S2 AQR EFTUD2 SF3B2 SNRPD2 DDX17 WBP11 KPNB1 PRPF19 SF3A1 TOP2A SF3A3 CD2BP2 SRRT SART1 SAFB SNRPD1 THOC2 DDX23 CPSF6 PRPF40A
PRPF31 DHX15 U2SURP DHX8 PRPF6 PRPF8 PSIP1 PPIE
